Gene set: Small Patella Syndrome
Species: Homo sapiens
Database: Harmonizome dataset DisGeNET Gene-Disease Associations
Link: https://www.disgenet.org/browser/0/1/0/C1840061
Set type: disease
Association: gene-disease associations curated from genetic association studies
Measurement: genetic association by data aggregation from genome-wide association and other genetic association studies

Genes (20):
ATXN3 BDNF GAD2 GAS6 GP6 NOL3 OPRL1 PDSS1 PEAR1 PLA2G1B PLA2G2A PLA2G6 PLG PNOC POU2F3 SEPHS1 SERPINC1 SMS SOX9 TBX4
